Organism: Mus musculus
Source: miEAA, Cellular miRNAome Highly expressed mature

microRNAs (11):
mmu-let-7c-5p, mmu-let-7f-5p, mmu-miR-100-5p, mmu-miR-10a-5p, mmu-miR-10b-5p, mmu-miR-127-3p, mmu-miR-21a-5p, mmu-miR-22-3p, mmu-miR-222-3p, mmu-miR-30a-5p, mmu-miR-92a-3p

microRNA set: Highly expressed in Fibroblast lymph node
